Set: PMC7202281 F5
Species: Homo sapiens
Database: Enrichr library PFOCR Pathways 2023
Study: PMC7202281
Set type: genes read from a pathway figure of a published paper
Resource: https://pfocr.wikipathways.org/

Genes (18):
IGFBP4, ENG, FGG, ATM, APAF1, TUBA1B, AR, VGF, TRAP1, FLT4, S100A6, TGFB1, TOP2A, MCAM, IGLL1, LBR, MAK, COL6A3
